purine-rich negative regulatory element binding
Arabidopsis thaliana, Gene Ontology annotations

Binding to a 30-bp purine-rich negative regulatory element; the best characterized such element is found in the first intronic region of the rat cardiac alpha-myosin heavy chain gene, and contains two palindromic high-affinity Ets-binding sites (CTTCCCTGGAAG). The presence of this element restricts expression of the gene containing it to cardiac myocytes.

Identifier: GO:0032422
Parent terms: is a transcription cis-regulatory region binding
Aspect: molecular function
Evidence codes: IBA biological aspect of ancestor; IEA electronic annotation

Genes annotated directly (1):
- PUR ALPHA-1 (purin-rich alpha 1): enables, IEA; IBA
